Organism: Macaca mulatta
Source: Gene Ontology annotations
Aspect: molecular function
Evidence codes: IEA electronic annotation

Genes annotated directly (2):
- IPMK (inositol polyphosphate multikinase): enables, IEA
- IP6K2 (inositol hexakisphosphate kinase 2): enables, IEA

GO term: flavonoid binding
Binding to a flavonoid, a compound containing two or more aromatic rings, each bearing at least one aromatic hydroxyl and connected with a carbon bridge.
Identifier: GO:0097243
Parent terms: is a binding
